Organism: Xenopus tropicalis
Source: Gene Ontology annotations
Aspect: biological process
Evidence codes: IBA biological aspect of ancestor; ISS sequence or structural similarity

Genes annotated directly (1):
- loxl2 (lysyl oxidase like 2): acts upstream of or within, ISS

Genes annotated directly: involved in, IBA (21):
- col11a1 (collagen type XI alpha 1 chain)
- crtap (cartilage associated protein)
- p3h4 (prolyl 3-hydroxylase family member 4 (non-enzymatic))
- dpt (dermatopontin)
- col11a2 (collagen type XI alpha 2)
- col5a3 (collagen type V alpha 3)
- loxl1 (lysyl oxidase like 1)
- col1a2 (collagen type I alpha 2)
- col1a1 (collagen, type I, alpha 1)
- plod1 (procollagen-lysine, 2-oxoglutarate 5-dioxygenase 1)
- loxl3 (lysyl oxidase like 3)
- p4ha1 (prolyl 4-hydroxylase, alpha polypeptide 1)
- plod2 (procollagen-lysine, 2-oxoglutarate 5-dioxygenase 2)
- serpinh1 (serpin peptidase inhibitor, clade H (heat shock protein 47), member 1, (collagen binding protein 1))
- lox (lysyl oxidase)
- plod3 (procollagen-lysine, 2-oxoglutarate 5-dioxygenase 3)
- col5a2 (collagen, type V, alpha 2)
- LOC100492280 (prolyl 4-hydroxylase subunit alpha-1)
- loxl4 (lysyl oxidase like 4)
- col5a1 (collagen, type V, alpha 1)
- col3a1 (collagen, type III, alpha 1 (Ehlers-Danlos syndrome type IV, autosomal dominant))

GO term: collagen fibril organization
Any process that determines the size and arrangement of collagen fibrils within an extracellular matrix.
Identifier: GO:0030199
Synonyms: collagen fibril organisation; fibrillar collagen organization
Parent terms: is a extracellular matrix organization
